# DNA biosynthetic process

Organism: Xenopus tropicalis
Source: Gene Ontology annotations
Aspect: biological process
Evidence codes: IEA electronic annotation

The biosynthetic process resulting in the formation of DNA.

Genes annotated directly: acts upstream of or within, IEA (5):
- lig1 (ligase I, DNA, ATP-dependent)
- lig3 (ligase III, DNA, ATP-dependent)
- lig4 (ligase IV, DNA, ATP-dependent)
- pold1 (polymerase (DNA directed), delta 1, catalytic subunit)
- polh (polymerase (DNA directed), eta)

Further genes annotated to more specific terms (25):
- vcp (valosin containing protein)
- terf1 (telomeric repeat binding factor (NIMA-interacting) 1)
- spata22 (spermatogenesis associated 22)
- pold3 (polymerase (DNA-directed), delta 3, accessory subunit)
- polk (polymerase (DNA directed) kappa)
- rev3l (REV3 like, DNA directed polymerase zeta catalytic subunit)
- poli (polymerase (DNA directed) iota)
- pole2 (polymerase (DNA directed), epsilon 2, accessory subunit)
- primpol (primase and DNA directed polymerase)
- sycp1 (synaptonemal complex protein 1)
- rev1 (REV1, DNA directed polymerase)
- pclaf (PCNA clamp associated factor)
- poldip2 (polymerase (DNA-directed), delta interacting protein 2)
- tert (telomerase reverse transcriptase)
- topbp1 (DNA topoisomerase II binding protein 1)
- ptges3 (prostaglandin E synthase 3)
- hmbox1 (homeobox containing 1)
- rad50 (RAD50 homolog, double strand break repair protein)
- nhp2 (NHP2 ribonucleoprotein)
- wrnip1 (Werner helicase interacting protein 1)
- pola1 (polymerase (DNA directed), alpha 1, catalytic subunit)
- sprtn (SprT-like N-terminal domain)
- acd (ACD shelterin complex subunit and telomerase recruitment factor)
- dtl (denticleless E3 ubiquitin protein ligase homolog)
- gar1 (GAR1 homolog, ribonucleoprotein)

Identifier: GO:0071897
Synonyms: DNA anabolism; DNA biosynthesis; DNA formation; DNA synthesis
Parent terms: is a DNA metabolic process; is a nucleic acid biosynthetic process
Child terms with annotated genes: DNA synthesis involved in DNA repair (5); DNA amplification (1); RNA-templated DNA biosynthetic process (8); DNA synthesis involved in DNA replication (12)
